Set: temporal lobe
Species: Homo sapiens
Database: Harmonizome dataset TISSUES Curated Tissue Protein Expression Evidence Scores
Description: One of the two parietal lobes of the brain located behind the frontal lobe at the top of the brain. Parietal Lobe, Right - Damage to this area can cause visuo-spatial deficits (for example, the patient may have difficulty finding their way around new, or even familiar, places). Parietal Lobe, Left - Damage to this area may disrupt a patient's ability to understand spoken and/or written language. The parietal lobes contain the primary sensory cortex which controls sensation (touch, pressure). Behind the primary sensory cortex is a large association area that controls fine sensation (judgment of texture, weight, size, shape). (BRENDA Tissue and Enzyme Source Ontology, BTO_0001355)
Set type: tissue
Association: protein-tissue associations by integrating evidence from manual literature curation
Measurement: association by literature curation

Genes (1086):
AAGAB, AARSD1, ABCA11P, ABCB8, ABCG2, ABCG4, ABHD13, ABLIM2, ABR, ABTB3, ACAP3, ACAT2, ACHE, ACLY, ACOT7, ACP1, ACSF2, ACTR3B, ACVR2A, ADAR, ADCY2, ADCYAP1R1, ADD1, ADGRA2, ADGRV1,
ADH4, ADIPOR2, ADORA1, ADORA2A, ADRA1A, ADRA1D, AFDN, AFTPH, AGBL4, AGPAT5, AGTPBP1, AHCYL2, AIF1L, AIFM2, AKAP13, AKAP6, AKAP7, ALDH18A1, ALDH1L1, ALDH4A1, ALDH6A1, ALDH7A1, ALPL, AMIGO1, AMZ2,
ANAPC4, ANK3, ANKRD19P, ANKRD28, ANKRD34A, ANKS1B, ANO3, ANXA6, AP3B2, AP3S2, APP, ARAP3, ARB2A, ARFGAP2, ARG2, ARHGAP21, ARHGAP33, ARHGAP36, ARHGEF28, ARHGEF3, ARHGEF7, ARHGEF9, ARID4B, ARL13B, ARL8B,
ARMC6, ARNT2, ARPP19, ARPP21, ASB8, ASIC2, ASPH, ASPHD2, ATG14, ATG2A, ATOH8, ATOSB, ATP10B, ATP13A2, ATP13A4, ATP6V0A1, ATP6V1A, ATP6V1B2, ATP8A2, ATRNL1, ATXN10, ATXN2L, ATXN7L3, B3GALT2, BACC1,
BAIAP3, BBS10, BCAS1, BCKDHB, BCLAF3, BCORL1, BEGAIN, BEST1, BLMH, BLTP1, BLTP2, BMP8B, BMPER, BRF1, BRF2, BRINP3, BRSK2, BTBD10, BTBD7, BTD, BTN3A1, BUD13, C14orf132, C1QTNF8, C1QTNF9,
C1QTNF9B, C2CD5, CA10, CACNA1C, CACNA1E, CACNB1, CACNB4, CADM2, CADM4, CADPS, CALB1, CALD1, CAMKK1, CAMKK2, CAMTA2, CAP2, CAPN15, CAPN5, CAPZA2, CARM1, CARNS1, CASQ2, CBFA2T2, CBR1, CCAR2,
CCDC3, CCDC88A, CCKBR, CCN3, CCNL2, CCNO, CCSER2, CCT2, CD164, CD47, CD55, CD99L2, CDC42, CDC50A, CDH1, CDIP1, CDK18, CDK5R2, CDK5RAP2, CDKL2, CELF6, CEP44, CES4A, CES5A, CFAP91,
CGN, CHD6, CHIC1, CHID1, CHML, CHMP3, CHMP5, CHN1, CHRFAM7A, CHRNA4, CHRNA7, CINP, CISD3, CKMT1A, CKMT1B, CLCN6, CLDND1, CLIC6, CLK1, CLSTN1, CLTA, CMKLR2, CMSS1, CMTM8, CNIH4,
CNN3, CNNM1, CNNM3, CNOT12, CNR1, CNTN1, COMMD1, COPB1, COPS3, CORO2B, COX4I1, COX7A2, CPE, CPEB4, CPED1, CPNE8, CREBZF, CREG2, CRELD1, CRHBP, CRHR1, CRHR2, CRTC1, CSAD, CSTPP1,
CTNNA1, CTNNA2, CTNNB1, CTXN2, CUL9, CX3CR1, CYCS, CYFIP2, CYP26B1, CYP46A1, CYP7B1, D2HGDH, DAOA, DAPK1, DBNDD1, DCLK1, DCLK2, DDB1, DDI2, DDX17, DDX23, DDX3X, DDX41, DENND1A, DENND5A,
DEPDC4, DGCR6L, DGKH, DHX29, DMAC2L, DMTN, DNAAF5, DNAH6, DNAJA1, DNAJA2, DNAJC24, DNAJC5, DNER, DNM1L, DOP1A, DPF1, DPP10, DPP6, DPYSL5, DRC1, DRC8, DRD5, DST, DTNA, ECPAS,
EEF1A2, EFS, EGLN1, EHD3, EIF2AK1, EIF3F, EIF5A, ELAC2, ELAVL3, ELK1, ELMOD1, ELN, ELOA, ELOVL7, ELP1, ELP3, ELP5, EMC1, EML4, EMX2, ENC1, ENKUR, ENTPD5, ENTPD6, ENTREP2,
ENTREP3, ENY2, EPB41L1, EPHA4, ERBB3, ERCC6L2, ERMP1, ETV4, EVA1C, EXD1, EXD2, EXT2, EXTL2, EYA3, EZH1, F8, FAAP20, FABP3, FAIM2, FAM107B, FAM169A, FAM171B, FAM20B, FAM234A, FAM234B,
FAXDC2, FBXL4, FBXL5, FBXW11, FGD6, FGF12, FIP1L1, FLI1, FLII, FLRT1, FLYWCH1, FMNL2, FN1, FOLH1, FOXJ3, FRA10AC1, FRAS1, FRMD4A, FRMPD2, FRMPD4, FRS2, FUT8, FXYD6, FYRD1, FYTTD1,
GABBR2, GABRA2, GABRG1, GAL3ST4, GALNT17, GALNT2, GALR2, GAPT, GARNL3, GARS1, GCLC, GEM, GEN1, GIN1, GK5, GLRB, GMFB, GNA12, GNA13, GNE, GNG7, GOLT1B, GON4L, GPBP1, GPI,
GPR142, GPR155, GPR17, GPR183, GPR61, GPR85, GPT2, GRAMD2A, GRIA1, GRIA3, GRIK4, GRIK5, GRIN1, GSDME, GSKIP, GSN, GSTK1, GSTM5, GTF2H1, GTF3C3, GTPBP10, H2BC11, H2BC18, HAAO, HACE1,
HADHA, HAX1, HBS1L, HCFC2, HDAC10, HDX, HEATR5B, HECTD2, HERC3, HERC6, HLF, HM13, HMGN3, HMGN4, HOGA1, HOMER1, HPCA, HPCAL4, HS6ST1, HS6ST2, HS6ST3, HSDL2, HSP90AB1, HSPA13, HSPBP1,
HTR2C, HTR3A, HTR4, HYDIN, ICE1, ID2, ID3, IFI16, IFIT5, IFNGR1, IFRD1, IFT22, IL13RA1, IL34, IMPA1, ING2, ING5, INPPL1, INTS3, INTU, IPO9, ITGA3, ITGA6, ITIH5, ITM2C,
ITPKB, IWS1, JADE1, JAZF1, JMJD1C, KALRN, KCNAB1, KCNAB2, KCNC2, KCNE4, KCNH2, KCNH6, KCNIP4, KCNJ13, KCNJ4, KCNJ6, KCNN1, KCNN2, KCNQ2, KCNT1, KCTD13, KDM2B, KDSR, KIAA0319L, KIF13B,
KIF16B, KIF1A, KIF1C, KIF22, KIF5A, KIF6, KITLG, KIZ, KL, KLC4, KLF10, KLF3, KLHDC1, KLHL21, KLHL9, KLK11, KLK7, KLK8, L3MBTL2, LARP6, LCP1, LDLR, LDLRAD2, LEF1, LGALS8,
LGI3, LHFPL1, LHFPL5, LHFPL6, LHX6, LIMK1, LINGO1, LMBR1, LMCD1, LMO3, LONRF2, LOXL1, LPAR1, LPCAT1, LPIN1, LRP2BP, LRPPRC, LRRC49, LRRC4B, LRRC4C, LRRC7, LRRC70, LRRN3, LRTM2, LSR,
LYPD6, LZTS2, MAD1L1, MAML2, MAMLD1, MAP1LC3A, MAP1S, MAP3K5, MAP7, MAP7D1, MAP9, MAPK10, MAPK9, MAPRE2, MAT2B, MB21D2, MBD6, MBP, MCF2L, ME3, MECR, MEF2A, MEIS3, MFAP3L, MFSD8,
MIB1, MIR3187, MITD1, MKKS, MLANA, MLC1, MMGT1, MOGS, MON2, MOSPD2, MPDZ, MPP1, MPP2, MPP7, MRAP2, MRAS, MRO, MRPL50, MRTFB, MSL3, MSTO1, MTCH2, MTHFD1, MTMR7, MTMR9,
MTNR1A, MTREX, MTRF1, MTURN, MXI1, MYBBP1A, MYBPC1, MYCT1, MYH11, MYLK, MYO16, MYO18A, MYRIP, N4BP3, NAP1L6P, NAPB, NARS1, NCEH1, NCOA7, NDNF, NDOR1, NDRG2, NDRG4, NDUFAF4, NDUFS1,
NDUFS3, NEGR1, NEIL2, NEK4, NEK6, NELL1, NELL2, NEMP1, NEUROD6, NFASC, NFIB, NFKB1, NIM1K, NIPA1, NISCH, NKPD1, NLK, NMRK1, NOG, NOL9, NOS3, NOVA1, NPAT, NPNT, NPTX1,
NPY2R, NPY5R, NQO1, NR1D2, NRCAM, NRG1, NRIP2, NSD2, NSG2, NT5C2, NT5DC1, NT5M, NTM, NTRK2, NUAK1, NUDT12, NUDT3, NUP153, NUP93, NWD1, NXPE3, OLA1, OLFM3, OLIG2, OPALIN,
OPCML, OR7A5, ORC4, OSBPL8, OTUD5, OTUD6B, P2RY13, P4HTM, PACS2, PACSIN1, PAFAH1B1, PAK6, PALM2AKAP2, PAPLN, PAQR6, PARG, PARP9, PARS2, PCDH10, PCDH17, PCDH19, PCDH20, PCDH9, PCNX4, PCP4,
PCSK2, PCYT1B, PDE2A, PDE4B, PDE4DIP, PDE6B, PDE8A, PDE8B, PDIA6, PDP1, PDPR, PDYN, PEG3, PELI3, PEX5L, PGPEP1, PHACTR1, PHACTR3, PHC3, PHF14, PHF2, PHF24, PHIP, PHKA2, PHLPP2,
PHYHD1, PHYHIPL, PI4K2A, PI4KAP2, PIAS1, PIGT, PIP4K2A, PIP5K1A, PIRT, PITPNM3, PKD1L2, PKN1, PLAAT3, PLCD1, PLCD3, PLD6, PLEKHA5, PLEKHB1, PLEKHH1, PLPPR4, PLS3, PLXNA4, PLXNB3, PMS2, PNMA5,
PNPLA8, PORCN, PPFIA2, PPIH, PPIL2, PPIL4, PPM1F, PPM1K, PPME1, PPP1R18, PPP1R9B, PPP2R5A, PPP2R5C, PPP3CA, PPP4R3B, PRAF2, PRAG1, PRDM10, PREX1, PRICKLE4, PRKAR1B, PRKCB, PRKCD, PRKCG, PRKCZ,
PRMT6, PRMT9, PRRG1, PSD2, PSD4, PSMD9, PTER, PTGS1, PTK2B, PTPDC1, PTPN5, PTPN7, PTPRR, PUM1, PWWP3B, PYCR3, QTRT1, R3HDM1, RAB14, RAB18, RAB24, RAB26, RAB27B, RAB40B, RAB6B,
RAD52, RAN, RANBP10, RANBP2, RAP1B, RAP2A, RAPGEF4, RASGRF2, RASSF8, RBBP6, RBM24, RBM25, RBM26, RDX, RFC5, RGL2, RGPD8, RGS18, RGS3, RGS4, RHOB, RHOBTB3, RHOT1, RHPN2, RIC3,
RICTOR, RIPOR1, RMDN3, RNASEK, RNF111, RNF13, RNF170, RNF20, RNF207, RNF208, RNPS1, RPE65, RPF1, RPH3A, RPL28, RPN1, RPRD1B, RPS6KC1, RRAGD, RRM2B, RRN3, RSKR, RSPO3, RTP5, RUFY2,
RXRA, RYR2, SAMD9L, SARAF, SASS6, SATB1, SCAMP5, SCN3B, SCNN1D, SCRN1, SDCCAG8, SDHC, SEC22C, SEC23A, SEC31A, SEL1L3, SEMA4F, SEMA5B, SEPTIN2, SEPTIN3, SEPTIN4, SERPINA3, SERPINE2, SESN2, SETD3,
SETDB2, SETX, SGIP1, SGK1, SGSM3, SH3D19, SH3TC2, SHANK1, SHISA5, SHOC2, SIAE, SIAH3, SIRT5, SKAP2, SKIDA1, SLC13A3, SLC16A12, SLC16A3, SLC17A7, SLC1A4, SLC22A15, SLC25A23, SLC25A29, SLC26A4, SLC2A3,
SLC30A3, SLC30A8, SLC35E3, SLC35F3, SLC37A3, SLC39A14, SLC3A1, SLC4A10, SLC4A2, SLC4A3, SLC4A8, SLC60A1, SLC6A17, SLC6A7, SLC6A8, SLC7A10, SLC7A8, SLC9D1, SLCO1C1, SLCO2B1, SLCO4A1, SLF1, SLITRK1, SLITRK3, SMARCE1,
SMC6, SMIM8, SMN1, SMN2, SMOX, SNAP25, SNN, SNRPF, SNTG1, SOD2, SORD, SPAG16, SPHKAP, SPIDR, SPIN1, SPOCK1, SPOCK2, SRD5A1, SRPRA, STIM2, STK25, STKLD1, STMN4, STOX1, STRIP1,
STT3A, STUM, STXBP6, STYK1, SUCLG2, SULT1A1, SULT4A1, SUMO1, SUSD1, SVOP, SYBU, SYNDIG1, SYNGAP1, SYNPR, SYP, SYT1, SYT11, SYT3, SYVN1, TACO1, TAFA1, TAFA2, TAMM41, TAX1BP1, TBC1D1,
TBC1D2, TBCEL, TCAIM, TCF4, TDRD7, TENM2, TEPSIN, TESPA1, TFE3, TGFB1I1, THRA, THY1, TIGD6, TIMM44, TIMM9, TLE5, TLK1, TLR4, TMED10, TMEFF1, TMEM108, TMEM128, TMEM130, TMEM132C, TMEM132D,
TMEM144, TMEM214, TMEM220, TMEM223, TMEM255A, TMEM273, TMEM41B, TMEM47, TMIE, TMTC1, TMTC3, TMX1, TNFAIP1, TNK2, TNRC6B, TNS3, TOR1A, TP53BP2, TPD52, TPGS2, TPK1, TPM1, TPRG1L, TRAF5, TRAFD1,
TRMT10B, TRPM3, TSC2, TSPYL2, TSSK1B, TTC8, TTYH2, TVP23A, TYW1, TYW1B, UBA6, UBAP1, UBE2E1, UBE2J2, UBE2W, UBP1, UBQLN2, UCK1, UNC5B, UPRT, USP12, USP16, USP34, USP43, USP54,
VAMP7, VEZT, VPS37C, VPS45, VPS8, VWA8, WDR36, WEE1, WFS1, WSB2, WTAP, WWC3, WWTR1, XPC, XPO1, YAF2, YIPF1, YWHAZ, ZBTB18, ZBTB33, ZC3H12B, ZC3H6, ZCCHC9, ZDBF2, ZDHHC8,
ZDHHC9, ZFP62, ZFP82, ZFP90, ZMIZ2, ZMYND11, ZMYND8, ZNF133, ZNF138, ZNF180, ZNF2, ZNF211, ZNF212, ZNF23, ZNF25, ZNF322, ZNF329, ZNF346, ZNF354B, ZNF41, ZNF48, ZNF506, ZNF540, ZNF569, ZNF600,
ZNF611, ZNF618, ZNF620, ZNF649, ZNF662, ZNF664, ZNF708, ZNF710, ZNF826P, ZNF839, ZSCAN18
